Disease: oligospermia
Species: Xenopus tropicalis
Database: Alliance of Genome Resources disease annotations
Description: A male fertility issue defined as a low sperm concentration in the ejaculate.
Identifier: DOID:14228
Synonyms: hypospermatogeneses; hypospermatogenesis; Low Sperm Count; low sperm counts; oligozoospermia
Parent terms: is a male infertility
Child terms with annotated genes: oligoasthenoteratozoospermia (9); hypogonadotropic hypogonadism 24 without anosmia (1)
Evidence codes: IEA electronic annotation

Associated genes (4):
- cenpa (centromere protein A): implicated via orthology, IEA based on CSE4 (Sce)
- brdt (bromodomain, testis-specific): implicated via orthology, IEA based on BRDT (Hsa)
- bckdk (branched chain ketoacid dehydrogenase kinase): implicated via orthology, IEA based on Bckdk (Rno)
- taf7L (TATA-box binding protein associated factor 7 like): implicated via orthology, IEA based on TAF7 (Sce)

Further genes annotated to more specific terms (10):
poc1b, ccdc157, spata20, ppp4c, cfap61, agfg1, cfap70, cfap58, mlx, fshb
